Organism: Mus musculus
Source: miEAA, NPInter mature

microRNAs (3):
mmu-miR-362-3p, mmu-miR-325-3p, mmu-miR-329-3p

microRNA set: Cpa4
